short bowel syndrome
Drosophila melanogaster, Alliance of Genome Resources disease annotations

An intestinal disease that is characterized by a reduced ability to absorb nutrients due to the physical loss or the loss of function of a portion of the small and/or large intestine.

Identifier: DOID:10605
Synonyms: CLMP-RELATED CONDITION; congenital short bowel syndrome; congenital short bowel syndrome 1; CONGENITAL SHORT BOWEL SYNDROME, AUTOSOMAL RECESSIVE; CSBS; short gut syndrome
Parent terms: is a intestinal disease; is a Postoperative Complications; is a Malabsorption Syndromes
Evidence codes: IEA electronic annotation

Associated genes (1):
- InR (Insulin-like receptor): marker via orthology, IEA based on Insr (Rno)
